floor plate development
Mus musculus, Gene Ontology annotations

The progression of the floor plate over time from its initial formation until its mature state.

Identifier: GO:0033504
Parent terms: is a animal gross anatomical part developmental process; part of neural tube development
Child terms with annotated genes: floor plate morphogenesis (4)
Aspect: biological process
Evidence codes: IEP expression pattern; IGI genetic interaction; IMP mutant phenotype

Genes annotated directly (6):
- Cby1 (chibby family member 1, beta catenin antagonist): acts upstream of or within, IGI with Dzip1l PMID:29487109
- Cobl (cordon-bleu WH2 repeat): involved in, IEP PMID:7586755
- Dzip1l (DAZ interacting protein 1-like): acts upstream of or within, IGI with Cby1 PMID:29487109
- Ferd3l (Fer3 like bHLH transcription factor): acts upstream of or within, IMP (results in development of neural tube floor plate) PMID:20460368
- Foxb1 (forkhead box B1): involved in, IMP PMID:18064677
- Stil (Scl/Tal1 interrupting locus): acts upstream of or within, IMP PMID:10385121

Further genes annotated to more specific terms (4):
Cdk20 Gli2 Ift38 Nodal
